Disease: SPAST-related motor disorder
Species: Homo sapiens
Database: GenCC gene-disease validity submissions
Identifier: MONDO:0100523

Genes (1):
- SPAST (spastin): strong (autosomal recessive, Ambry Genetics)
